Gene set: TBL1XR1
Species: Homo sapiens
Database: Harmonizome dataset NURSA Protein-Protein Interactions
Description: transducin (beta)-like 1 X-linked receptor 1. The protein encoded by this gene has sequence similarity with members of the WD40 repeat-containing protein family. The WD40 group is a large family of proteins, which appear to have a regulatory function. It is believed that the WD40 repeats mediate protein-protein interactions and members of the family are involved in signal transduction, RNA processing, gene regulation, vesicular trafficking, cytoskeletal assembly and may play a role in the control of cytotypic differentiation. [provided by RefSeq, Jul 2008] (NCBI Entrez Gene Database, 79718)
Link: http://www.ncbi.nlm.nih.gov/gene/79718
Set type: interacting protein
Association: protein-protein associations by co-occurrence of proteins in complexes recovered using IP-MS
Measurement: protein complex by immuno-precipitation followed by mass spectrometry

Genes (3):
- GPS2 (G protein pathway suppressor 2)
- NCOR2 (nuclear receptor corepressor 2)
- NCOR1 (nuclear receptor corepressor 1)
